regulation of macroautophagy (GO:0016241)
Rattus norvegicus, miEAA, GO Annotations indirect mature

microRNAs (1):
- rno-miR-30a-5p
